647V
Homo sapiens, Harmonizome dataset CCLE Cell Line Gene CNV Profiles

Set type: cell line
Association: gene-cell line associations by copy number variation of gene across cell lines
Measurement: copy number variation by microarray

High copy number (1085):
POU1F1, CHMP2B, MIR5688, MIR4795, CADM2-AS2, LINC00971, VGLL3, CADM2, EPHA3, KIAA1210, ERVV-1, ERVV-2, GKN1, TTTY22, RAB6C, RAB6C-AS1, LOC389033, RPP40, PPP1R3G, ECI2, PRP4K, FAM217A, FAM50B, MIR3691, TEX56P,
F13A1, LYRM4, NRN1, SSR1, SNRNP48, DSP, MIR4639, MYLIP, CYP26B1, GMPR, CFAP61, BMP6, TXNDC5, MIR4645, HULC, SLC35B3, LOC100506207, TMEM14B, TMEM14C, MAK, PXDC1, SYCP2L, GCM2, FOXQ1, SCARNA27,
EEF1E1, BLOC1S5, EEF1E1-BLOC1S5, PIP5K1P1, SERPINB1, LINC01600, GMDS-DT, FOXF2, FOXC1, WRNIP1, CDYL, BLOC1S5-TXNDC5, EMX1, SPR, LY86-AS1, ZNF638, DYSF, ATXN1, OR4P4, TFAP2A, TFAP2A-AS1, MIR5689, LINC00518, SERPINB9, TUBB2B,
SERPINB9P1, SERPINB6, LINC01011, BPHL, TUBB2A, LOC100507194, NQO2, HTATSF1P2, RIPK1, GCNT2, DTNBP1, MPHOSPH10, PAIP2B, ELOVL2, MYLK4, ELOVL2-AS1, SFXN5, RREB1, LY86, UNC5C, LOC100130357, TBC1D7, GFOD1, LOC285768, C6orf52,
PSMG4, HUS1B, PAK1IP1, EDN1, HIVEP1, ERVFRD-1, RIOK1, TMEM170B, SMIM13, NEDD9, CD83, RNF182, MCUR1, NOL7, RANBP9, THSD4, ADTRP, SLC22A23, CTNNA3, MCEE, GMDS, PHACTR1, FAR2P1, SIRT5, AMELY,
SNX33, CSPG4, LRPPRC, ZNF654, C3orf38, LINC01121, MIR548AD, FBXO11, STON1, FOXN2, PPP1R21, PREPL, SLC3A1, PPM1B, SIX3, SIX2, MINDY2, EXOC6B, HSP90AB4P, LOC728819, DYNC2LI1, ABCG5, PLEKHH2, NEIL1, MIR631,
MAN2C1, GOLGA6D, GOLGA6C, PRMT2IP, COMMD4, SLTM, LHCGR, MSH6, REG3G, REG1B, ZNF280D, EXOC2, LOC388942, IMP3, LINC02898, FAM81A, CALM2, LINC01118, LINC01119, MCFD2, HTR1F, SRBD1, TTC7A, LINC00309, ERLEC1,
CHAC2, SERTAD2, KCNG3, LOC339807, GCNT3, GTF2A2, TMEM247, ATP6V1E2, CRIPT, RHOQ, PIGF, GNG3, CGGBP1, BNIP2, ALDH1A2, CAGE1, ABCG8, AQP9, RNF111, GTF2A1L, LOC145783, BSCL2, MIR2116, STON1-GTF2A1L, LDHAL6B,
SNUPN, ZBTB9, PHF1, CUTA, MIR5004, BAK1, LINC00336, GGNBP1, SYNGAP1, SIN3A, TEX9, MNS1, PTPN9, TMEM17, STPG4, REG1A, SRD5A1, MIR4278, TENT4A, EPCAM, MIR559, KCNK12, UGP2, MIR4637, OTULINL,
LINC01018, UBE2QL1, DBIL5P2, VPS54, LOC100132215, OTX1, LINC02145, MDH1, MED10, LGALSL, MIR4434, AFTPH, CAMKMT, LEMD2, MLN, MIR3682, GPR75, PSME4, GPR75-ASB3, ASB3, IP6K3, COMMD10, MIR4264, CCNB2, WDPCP,
FOXB1, FSHR, PRKCE, EPAS1, LINC01016, MICAL2, MSH2, SOCS5, JARID2, ADAM10, RFX7, KIFC1, CFAP90, FASTKD3, LOC100294145, OTULIN, ANKH, LOC100130744, MIR1272, RBPMS2, PIF1, PLEKHO2, DNAH5, PKDCC, MYO1E,
MTA3, HAAO, OXER1, REG1CP, REG3A, HLA-DOA, HLA-DPA1, HLA-DPB1, HLA-DPB2, NSUN2, PARVA, TAS2R1, STX5, MIR4636, SNORD123, SNHG18, UQCC2, BRD2, HLA-DMA, HLA-DMB, HEXA-AS1, ATPSCKMT, MIR3909, TOM1, HMGXB4,
IGDCC3, PDCD7, UBAP1L, CLPX, KBTBD13, SPG21, ANKDD1A, CILP, ADCY2, MTRR, MIR4458, MIR4458HG, LOC729506, WDR46, DAXX, PFDN6, B3GALT4, RGL2, RPS18, ZBTB22, TAPBP, LOC442132, C2CD4A, POLR2M, OAZ2,
PCLAF, TRIP4, ZNF609, MTFMT, RASL12, SLC51B, NEDD4, TCF12, FAM161A, CCT4, MIR5192, B3GNT2, NXF1, WDR74, HMOX1, EHBP1, RASD2, LOC285847, CLPSL2, MIR5690, ARMC12, LHFPL5, APOL5, MB, ETV7,
COL11A2, RXRB, MIR219A1, HSD17B8, HCG25, VPS52, SLC39A7, RING1, TMEM202, LINC00926, KDM5D, TXLNGY, BCORP1, TTTY14, LIPC, DNAAF4, MYZAP, GCOM1, HLA-DQA2, COX7A2L, MIR630, HLA-DQB2, C2CD4B, CCT5, MARCHF6,
ANKRD33B, ROPN1L, RTN4, HEXA, ADPGK-AS1, HIGD2B, HNRNPUL2, PSMB8, TAP2, PSMB8-AS1, ARIH1, PSMB9, TAP1, ITPR3, IGDCC4, PARP16, RPS4Y2, TTTY10, EIF1AY, COMMD1, EML4, TMEM179B, TMEM223, TAF6L, POLR2G,
HNRNPUL2-BSCL2, VRK2, SNORD16, RPL4, SNORD18A, SNORD18C, SNORD18B, MGC15885, RAB11A, SRPK1, SLC26A8, BRPF3, APOL6, CTNNA2, PXT1, MAPK13, MAPK14, KCTD20, PNPLA1, DAP, CELF6, FANCE, RPL10A, PKM, PARP6,
MIR190A, CGNL1, CMBL, DNAAF4-CCPG1, LINC01020, LOC285692, SENP8, GOLGA6B, VPS13C, NR2E3, SEMA5A, ICE1, FARS2, PEX13, GRAMD2A, BCL11A, ADPGK, BBS4, CFHR1, XPO1, TTC9C, HLA-DOB, PYGO1, RBMY2EP, PRTG,
MIR4311, MIR4511, GYG2P1, LOC145837, MIR629, TLE3, LACTB, RPS27L, LINC00593, LOC401177, SECISBP2L, FGF7, SNAPC5, SCARNA14, USP9Y, DTWD1, DIS3L, DDX3Y, TIPIN, SLC12A1, DEMA1, LOC339803, SANBR, MIR217, MIR216A,
EFEMP1, BNIP5, UTY, MYO9A, CTXN2, RPL23AP32, FANCL, MIR4432, STK38, SNORA70B, RPS27A, MTIF2, PRORSD1P, TLN2, ISX, DEF6, TCP11, TULP1, TEAD3, CLHC1, INTS14, APH1B, PPARD, CA12, PPIB,
SNX22, MAP2K1, SNX1, TAF11, PUS10, REL-DT, REL, PAPOLG, RPLP1, KIF23, EWSAT1, SNRPC, MCM5, CFAP36, PPP4R3B, USP3-AS1, FBXL22, FAM227B, LINC01122, DPP8, TMSB4Y, CCDC85A, ANP32A-IT1, MIR4312, CORO2B,
SLC24A1, PSMF1, DENND4A, FBN1, EML6, IRX2-DT, IRX2, DUT, RAB8B, TPM1, ZNF76, BASP1-AS1, BASP1, TSPY8, TSPY1, C15orf61, IQCH-AS1, CIMIP6, FAM197Y2, FAM197Y5, IQCH, SMAD6, AHSA2P, NLGN4Y, NLGN4Y-AS1,
MIR216B, LCTL, ZWILCH, TSPY4, TSPY3, FEM1B, IRX1, SLC24A5, ITGA11, MYEF2, SRSF3, MIR3925, ADAMTS16, EID1, CEP152, SHC4, TTTY15, SCUBE3, PNPT1, MIR1266, GNB5, MEGF11, CIAO2A, HDC, SLC27A2,
PAQR5, CSNK1G1, SPESP1, MIR1275, SPDEF, ILRUN, BCL2L10, GRM4, DNAJB4, GIPC2, DAPK2, AAGAB, LARP6, THAP10, ANP32A, ATP8B4, USP3, SMAD3, LRRC14B, CCDC127, PLEKHG4B, USP34, MARCHF11, RETREG1, CDKN1A,
CALML4, PACSIN1, ZNF622, RPS10, ANXA2, GOLGA4, IRX4, ANKS1A, MYO5C, GUSBP4, RBFOX2, BLTP3A, LYSMD2, TMOD2, TTTY20, SMIM29, HMGA1, LEO1, TMOD3, MAPK6, SDHA, MYO10, GOT2, PDCD6, PCDH11Y,
AP4E1, DCAF13P3, LINC01019, GLCE, NDUFS6, MRPL36, MIR4277, DUSP22, CLN6, SKOR1, AHRR, SLC9A3-OT1, MIR4456, EXOC3-AS1, EXOC3, SLC9A3, HERC1, TRIO, OR10C1, RAB44, OR2H1, MAS1L, PELI1, ABT1, NUDT3,
RPS10-NUDT3, OR12D2, OR11A1, OR12D3, PIAS1, SCAND3, SCG3, DMXL2, FUBP1, NEXN, GABPB1-IT1, MIR4712, GABPB1-AS1, GABPB1, LINC01126, ZFP36L2, HMGN4, TTTY16, FBXL7, TTTY12, RBMY1A3P, ONECUT1, MAP2K5, BTN3A1, BTN2A2,
BTN3A2, TTTY11, HFE, H2AC4, H2BC4, H2AC6, H1-6, H4C3, H3C2, GLDN, TRIM38, H4C2, H1-1, MIR4713, TIPE3, CYP19A1, TTTY18, H3C3, H2BC3, PPIL1, C6orf89, PI16, GABBR1, MOG, ZFP57,
HLA-F, RBMY3AP, TTTY19, UBD, ZNF322, HLA-F-AS1, IFITM4P, HLA-G, SNORD32B, OR2H2, LINC01015, CPNE5, LOC554223, HCG4, OR5V1, GPX5, H1-2, PRSS16, H4C9, LOC100270746, H2BC11, H2BC12, H2AC12, H2AC11, MIR3143,
ARPP19, MYO5A, RSL24D1, FKBP5, TGIF2LY, TRIM27, LOC401242, OR2B3, OR2J3, LOC100129636, ZNF311, OR2W1, H4C1, H3C1, MTCH1, HCG11, LOC285819, BTN1A1, BTN2A1, BTN2A3P, LINC00240, H3C8, H2BC10, H4C8, NUP210P1,
H4C7, H4C6, H3C7, H2BC9, H3C6, TTTY5, RBMY2FP, H1-3, H2BC8, H2AC8, USP8, BEND6, ENPP4, PLA2G7, SLC25A27, TDRD6, CLPS, ZSCAN23, GPX6, TBC1D22B, MIR628, CCDC167, CMTR1, TRPM7, SPPL2A,
HACD3, LOC728613, LRRC49, OR14J1, H1-4, CT62, H2BC5, THADA, C3orf22, TXNRD3, FGD2, CHST13, UROC1, BAG2, RAB23, ZXDC, CFAP100, H2AC2P, ATOSA, COL4A5, H2BC1, H2AC1, SLC17A4, SLC17A1, SLC17A2,
MIR586, ANKRD66, GUSBP2, H4C4, H2BC6, H4C5, H3C4, H2BC7, H2AC7, RUNX2, USP50, STMND1, KLF15, BTN3A3, ENPP5, CYP39A1, ZBTB20, PIM1, ZKSCAN4, ZSCAN26, NKAPL, ZSCAN9, TOB2P1, MIR4642, ZSCAN12,
PGBD1, RNF8, MIR4462, SDHAP3, POM121L2, VN1R10P, ZNF391, ZNF204P, CEP72, PIGB, OR2J2, RCAN2, LPCAT1, SLC17A3, ALDH1L1-AS2, MGC27382, XGY2, SRY, ZBTB3, ZFY, RPS4Y1, LINC00278, GMNN, MDGA1, C6orf62,
WDR72, KIAA1586, MIR4457, CLPTM1L, COL21A1, CHCHD6, TNFRSF21, MRPL14, SLC29A1, SPATS1, CCPG1, CLPSL1, NFKBIE, MIR4647, SLC35B2, TMEM151B, HSP90AB1, DRC5, ZKSCAN3, ZSCAN31, TMEM217, LINC03040, BMP5, RAB27A, HMGCLL1,
SCGN, SLC6A3, GLO1, ZNF451, OPN5, ADGRF4, SLC45A2, RXFP3, TARS1, LOC340113, UACA, MEP1A, CD2AP, RIPOR2, KAAG1, TDP2, DST, MRS2, NPR3, ADAMTS12, SUB1, SPTBN1, PURPL, AARS2, TRIP13,
ZNF165, ZSCAN12P1, ZKSCAN8, PTGER4, ZSCAN16, TMEM63B, CAPN11, CDC5L, ZNF184, VEGFA, PRDM9, H4C11, H3C10, LOC100131289, H2BC13, H2BC14, H2AC13, H2AC14, H4C12, H2BC15, H2AC15, BTBD9, LSP1P3, AMACR, C1QTNF3,
ADGRF2P, MROH2B, TTC33, RPL37, LOC100506548, SNORD72, CARD6, PRKAA1, ADGRF1, RBM24, ACOT13, ALDH5A1, KIAA0319, GPLD1, CLIC5, LINC01512, RIMOC1, FBXO4, HDGFL1, TFAP2B, MIR4279, HMGCS1, CCL28, MTMR12, GTPBP2,
TFAP2D, CDH6, OR2B6, MRPS18A, H1-5, H2AC16, H4C13, H3C11, CARMIL1, PTCHD4, TDRG1, DROSHA, LINC00951, C5orf22, LINC01194, ZFR, LOC340107, BRD9, NRXN1, LOC100506688, UNC13C, PGK2, CRISP3, CRISP2, NKD2,
MIR4635, RHAG, VOPP1, SELENOP, CDH9, C7, ADGRF5, PLCXD3, KLHDC3, GNMT, CNPY3, PTCRA, MEA1, RRP36, PPP2R5D, PEX6, CUL7, MRPL2, OXCT1, MLIP-IT1, CCDC152, PRL, LOC648987, LOC153684, NIM1K,
ANXA2R, LOC100132356, ZBTB35, TMEM267, C5orf34, GHR, MAD2L1BP, APOBEC2, OARD1, LANCL2, TSPO2, UNC5CL, TREML1, NFYA, ADCY10P1, HCG9, CD24, H3C12, H2BC17, H2AC17, OR2B2, KCNK5, LRFN2, CMAHP, PAIP1,
SAYSD1, GLP1R, MRPS30, KCNK16, KCNK17, HCRTR2, GFRAL, LOC100131047, SLC6A19, PRIM2, DAAM2, MOCS1, SLC6A18, C6orf141, GDNF, CAP2, SACK1B, TTBK1, SLC22A7, CRIP3, IL7R, TJAP1, LRRC73, DLK2, POLR1C,
YIPF3, XPO5, ZNF318, ABCC10, TAS2R42, C1QTNF3-AMACR, DNPH1, SRF, CUL9, POLH, SPEF2, FAM8A1, TRIM40, TRIM10, TRIM15, DAB2, TRIM26, HLA-L, MIR548A1, LOC646719, SLC1A3, TREM2, CPLANE1, VSTM2A-OT1, VSTM2A,
RSPH9, CRISP1, DEFB113, DEFB133, DEFB114, DNAH8, NUP155, C9, NIPBL, KDM1B

Low copy number (306):
ODC1, PDIA6, KIDINS220, CHSY1, CIMIP5, ID2, TTLL5, SELENOS, LINC00570, ATP6V1C2, EFCAB14, LOC100507472, KCNF1, SLC66A3, SNRPA1, OLFM1, SNORA80B, FLJ33534, ZNF397, ZSCAN30, GPR148, AMER3, FAR2P2, LOC440910, PLEKHB2,
FAM168B, CCDC74A, POTEE, ARHGEF4, MIR3679, RAB6D, MIR128-1, LINC03124, LINC01120, CCNT2-AS1, LOC100507600, CCNT2, ACMSD, MIR663B, MCM6, MAP3K19, DARS1, CXCR4, TUBA3D, LOC401010, ANKRD30BL, MIR4262, YY1P2, SPOPL, SNORA14B,
TOMM20, MELTF-AS1, MELTF, MIR4784, MZT2A, COX4I1, PWRN1, E2F6, MBOAT2, LPIN1, TXN2, IAH1, CERS6, CPSF3, TCEA3, ZNF765, PPARGC1B, MIR4429, ITGB1BP1, PMCHL1, NTSR2, YWHAQ, ADAM17, RAB3GAP1, LCT,
NXPH2, KYNU, GZMM, CDC34, TPGS1, CIMAP1D, MADCAM1, FAM138B, WASH2P, ODF4, PABPC1P2, CDRT15P3, ROCK2, AGO2, C9orf152, GREB1, UBXN4, ZEB2-AS1, ZEB2, C2CD4C, ORC4, LYPD1, LINC01002, STOX1, CYP4F30P,
CHRAC1, KRT83, ELFN2, ZNF365, HNMT, CDH12, HPCAL1, MATN2, ABCA13, PLPP2, HPGDS, ZRANB3, NCBP2, NCBP2AS2, OR4F17, TEX41, CFC1, SEMA3D, ARHGAP26, TRPV1, NOL10, NRCAM, YDJC, SPMAP2, SRP54,
PIGZ, MIR4770, HLA-DQB1, ACVR2A, SH3KBP1, LINC00299, STK17A, APOBEC3A, CDK14, UBE2L3, LINC01098, SPATA45, ATXN2, IL1RN, TAF1B, PTK2, DACH1, LOXL2, EFR3A, CALHM1, R3HDM1, QTMAN, ARHGAP15, MIER2, SLC35E1,
LAPTM5, VCX3B, CARD19, POLR2J2, UPK3BL1, POLR2J3, CCDC116, FAM9B, FAM9A, FUT6, SPDYE2B, SPDYE2, RASA4, KIR2DL3, LINC00869, CHKB-CPT1B, CPT1B, ABI3BP, GBE1, KRT75, FUT3, DDX10, DUX4L4, FUT5, SDC1,
NCALD, PCDH7, MOCS2, LOC257396, REXO6P, MIR651, PRKG1, CALHM2, XYLT1, NBDY, GPR143, ASAP2, ARSH, ADAM29, KCNB2, CELA3A, MGAT4C, HMGB2, SHC2, SCRG1, SAP30, PTPRG, PCSK6, ARSD, ARSL,
LINC01546, MXRA5, LOC389906, LOC100288123, REXO1, MIR1909, MIR4276, CEP44, PSAPL1, TMEM163, KIR3DL3, VCX2, ANOS1, TRAPPC9, GLRA3, FBXO8, KDM4B, PDCD11, RIN3, TBC1D16, HPGD, RBP3, SLC39A11, HAND2, HAND2-AS1,
ASB5, SPATA4, LOC150776, FRG2, SPCS3, VCX3A, NLRP2, GALNT7, MGAT5B, MBD5, MGAT5, ONECUT3, CSH2, PRKX, APOBEC3B, CD300C, WDR17, GH2, KIR2DL1, VEGFC, COL22A1, GPR39, TSPYL6, NLGN4X, TENM2,
ARSF, NCKAP5, FFAR3, PTPN14, AGA, ATP8B3, CACNA1B, MIR3654, THSD7B, FLNA, CSH1, VCX, APOBEC3A_B, ZNF438, CDC42BPA, KLKB1, FLJ38576, CYP4V2, DIP2A, ITPRIP, PAG1, MTNR1A, TLR3, LRP5L, TEX26-AS1,
FRG1, CYP2E1, ZFP42, STK32B, F11, CCT6A3P, YWHAEP1, GPM6A, ZNF185, ALG1L2, TRIML2, MGC45800, ZNF117, ERV3-1, ZNF273, ZNF680, LOC641746, ZNF107, LOC339975, LOC100287704, F11-AS1, TRIML1, MIR1305, SNORA22, CCT6A2P,
LINC01005, ZNF735, ZNF138, ZNF736, ZNF733P, ZNF727
